# Paneth cell, Small intestine

Organism: Mus musculus
Source: CellMarker 2.0
Tissue: Small intestine
Condition: normal

Marker genes (16):
- Ang4 (angiogenin, ribonuclease A family, member 4): single-cell sequencing (PMID 29144463)
- AY761184: single-cell sequencing (PMID 29144463)
- Defa 17: experiment (PMID 31668390)
- Defa17 (defensin, alpha, 17): single-cell sequencing (PMID 29144463)
- Defa21 (defensin, alpha, 21): single-cell sequencing (PMID 29144463)
- Defa22 (defensin, alpha, 22): single-cell sequencing (PMID 29144463)
- Defa24 (defensin, alpha, 24): single-cell sequencing (PMID 29144463)
- Defa26 (defensin, alpha, 26): single-cell sequencing (PMID 29144463)
- Defa29 (defensin, alpha, 29): reported as Defa-rs1; single-cell sequencing (PMID 29144463)
- Defa3 (defensin, alpha, 3): single-cell sequencing (PMID 29144463)
- Defa30 (defensin, alpha, 30): reported as Gm15284; single-cell sequencing (PMID 29144463)
- Defa38 (defensin, alpha, 38): reported as Gm14851; single-cell sequencing (PMID 29144463)
- Defa40 (defensin, alpha, 40): reported as Gm15292; single-cell sequencing (PMID 29144463)
- Lyz1 (lysozyme 1): experiment (PMID 31668390); single-cell sequencing (PMID 29144463)
- Lyz2 (lysozyme 2): reported as Lys; experiment (PMID 30664649)
- Mptx2 (mucosal pentraxin 2): single-cell sequencing (PMID 29144463)

Cell Ontology: CL:0000510
Papers: A single-cell survey of the small intestinal epithelium. Nature 2017 (PMID 29144463) | Anti-LRP5/6 VHHs promote differentiation of Wnt-hypersensitive intestinal stem cells. Nature communications 2019 (PMID 30664649) | Rfx6 promotes the differentiation of peptide-secreting enteroendocrine cells while repressing genetic programs controlling serotonin production. Molecular metabolism 2019 (PMID 31668390)
